Relations of Homo sapiens SLC28A3 in curated interaction databases, through Pathway Commons

SLC28A3 interacts with IGKC (IntAct) [PMID 26481311]; LGALS4 (IntAct) [PMID 26481311]; OGN (IntAct) [PMID 26481311]; RNF123 (BioGRID) [PMID 29676528]; RPL7 (IntAct) [PMID 26481311]; TPSAB1 (IntAct) [PMID 26481311].